microRNA set: Highly expressed in Bronchial epithelial cell
Species: Homo sapiens
Database: miEAA, Cellular miRNAome Highly expressed mature

microRNAs (16):
hsa-miR-30a-5p, hsa-miR-141-3p, hsa-miR-26a-5p, hsa-miR-99b-5p, hsa-miR-181a-5p, hsa-let-7a-5p, hsa-miR-205-5p, hsa-miR-449c-5p, hsa-miR-34c-5p, hsa-miR-92b-3p, hsa-miR-22-3p, hsa-miR-449a, hsa-miR-21-5p, hsa-let-7f-5p, hsa-miR-191-5p, hsa-miR-27a-3p
